Gene list: caudal interpeduncular nucleus
Species: Mus musculus
Database: Enrichr library Allen Brain Atlas
Set type: genes expressed above or below the brain average in a brain structure
Resource: http://www.brain-map.org/

Up-regulated or higher (301):
Insl6, Phkb, Ap2m1, Fign, Nme5, Slc6a12, Ywhaq, Palld, Spp1, Adamtsl1, Itih5, Pax3, Stab1, Gys2, Hes7, Tmem45b, Cacng1, Prdm9, Ccdc127, Stk3, Ebi3, Osr2, Fam8a1, Fgd5, Pkd1l1,
Crhr1, Cdk15, CSHL1, Elmo1, Gpr19, Pdcl2, Crb1, Mlana, Slc6a3, Ntrk1, Ropn1l, Slc67a1, Pgc, Tmem184b, Vwf, Gnat2, Ghrl, Sox5, Btg4, Bcan, Slc25a43, Pik3r4, Fcer1g, Cyb561d2, Pou2af3,
Kif18a, Alms1, Spopl, Or1j1, Pld2, Dab2, Rgn, Cxcl12, Chrdl1, Elf2, Dcdc2a, Atm, Tmed4, Ugt3a1, C1d, Zbp1, Mustn1, Lyz1, Il13ra2, Ube2j1, Gtf3c2, Slc16a5, Rab30, Dsg4, Ifi35,
P2rx2, Serpina11, Chrm5, Calr3, Adamts2, Daam2, Colec12, Ninj2, Pkd1l2, Slc12a3, Tssk4, Psmg3, Lman1l, Cish, Rtn4ip1, Slc33a1, Btc, Slc24a1, Fcer2a, Arid1b, Gmps, Gabra6, Igfbp3, Tph2, Nlrc4,
Edem1, Ntsr2, Adss1, C17ORF98, Clca2, Cd209b, Gpr22, Tmem168, Emd, Vps18, Cpa1, Wfdc1, Tnip3, Map7d3, Rhoc, Or6n1, C2ORF72, Slc25a13, Tex11, Grik1, Rfx7, Snx5, Elf4, Ppp4r1, Rnf152,
Plch1, Dpt, Galm, Wtip, Crispld2, Tmem176b, Cdh23, Pax7, Sema3e, Ints8, Tgif2lx1, Ebf1, Rnase9, Fbln1, Ggn, Fcgrt, Iqcj, Pnpla2, Tfpi, Ppp1r3d, Rassf1, Snx6, Slc6a4, Aldh16a1, Suv39h2,
C4ORF51, Lipt1, Plb1, Wwp2, Ghrhr, Anxa4, Chrna5, Slc2a4, Bmx, C11ORF86, Slc25a24, Fgfr1, Ripk4, Itgb5, Ephb3, Matn1, Egflam, Adh4, Plekhf2, Kif18b, Irx2, Chaf1b, Egf, Ptger4, Aldh1a1,
Emg1, Cldn22, Il1rn, Spata7, Ushbp1, Agmo, Srbd1, Sdcbp, Sh2d7, Macroh2a2, Plod1, Lrp1b, Ephx3, Dcc, Rtp2, Ltc4s, Trappc5, Entpd3, Cnn1, Acrbp, Lrrc18, Snrpd2, Psmb3, Emilin2, Ldb2,
Zkscan17, Smoc1, Nt5c2, Slc17a8, Reg3g, Slc6a13, Gls, Epcam, Tm4sf20, Dph2, C1qtnf6, Mcm3, Slc30a1, Irx1, Or4q3, Cst11, Slc7a11, Itgb6, Fgf3, Zhx1, Hormad1, Scarb1, Crip1, Slitrk6, Tslp,
Alox12, Deptor, Cryba2, Mns1, Cnih3, Rorc, Hgd, Il36b, Crebzf, Myom1, Thtpa, Stard10, Sardh, Cfb, Mfsd2b, Slc6a1, Shroom1, Osgin1, Dnlz, Gsc2, Nup210, Itgb3bp, Alkbh3, Lad1, Med8,
Fcf1, St3gal3, Cacybp, Bet1, Nupr1, Ca3, Cotl1, Allc, Nkain4, Clec12a, Cpa5, Prr5, Ears2, Aass, Rnf135, Nid1, Kcnq4, Gfap, Myom3, Sptlc3, Slc15a3, Atg9b, C3ORF67, Mapk13, Ascl2,
Osbpl5, Ppm1a, Tbc1d8b, Nanog, Carmil2, Myl9, Pelo, Hlx, Cdca7, Cd69, Tshz2, Tmlhe, Bgn, Mafk, Fhit, Gpr55, Smc1b, Art5, Usp48, Mpped2, Slc7a5, Grn, Eif4a3, Pde3a, Opn1mw,
Lep

Down-regulated or lower (300):
Abo, Acox2, Acss1, Adam21, Adgrf4, Adipor1, Aloxe3, Ambra1, Ankrd26, Ankrd45, Ankrd9, Ap1s2, Ap4s1, Apex1, Apoh, Arf4, Por, Arpp19, Atf1, Atp9a, B9d1, Bcl2l15, Bfsp2, Borcs8, C11ORF68,
C11ORF94, C15ORF52, C16ORF74, C1ORF111, C2ORF54, C6ORF163, Ca7, Calhm6, Camk1, Ccdc12, Ccdc60, Ccdc7a, Cdc37l1, Cdh17, Cdk5, Cdk8, Cenpk, Cenpw, Cep192, Cep57, Cfap184, Cndp2, Cnot2, Cntrob, Cog7,
Cpa2, Crebbp, Crtc1, Crygb, Csad, Cse1l, Ctr9, Cwc27, Dars2, Dcaf1, Dcun1d3, Ddx28, Ddx46, Ddx52, Ddx59, Dgki, Dnase2b, Drc5, Dscam, Duox1, Dzip1l, Ehd1, Eif2a, Eif5b, Entrep2,
Evc2, Exoc3l, Eya2, F2rl3, Fabp1, Fbxl14, Fcer1a, Fcgbp, Fcrl1, Fgf9, Galk2, Gapdhs, Gcn1, Gfod2, Git1, Gkn2, Glmn, Gna12, Gnrh1, Gpat4, Gpbp1, Gpbp1l1, Gpn1, Gpr12, Gpr139,
Gpr39, Gpr63, Harbi1, Hdac9, Heatr3, Hebp1, Hexd, Hhipl1, Hnrnpa2b1, Hnrnpm, Hpd, Hrh3, Hus1b, Igsf6, Il18rap, Insm1, Irak3, Iws1, Katnal2, Kcns2, Rbp2, KIAA0586, Sco1, Klf10, Klk8,
Kremen2, Krt75, Limk1, Lpcat2, Lrp12, Lrrtm2, Lyar, Lypd6, Magi3, Map3k15, Mapk15, Mcl1, Mdga2, Med9, Mmd, Mmp10, Mmp13, Mnat1, Mos, Mrpl52, Msc, Msrb3, Mtdh, Mtif3, Naaa,
Nat10, Nat14, Neil2, Nek11, Nek3, Nkapl, Nlk, Noc4l, Npm2, Npvf, Npy2r, Nt5c, Nudt13, Nup50, Oas3, Odad2, Or52j3, Ormdl2, Parp2, Pask, Pcdh7, Pds5a, Pdss2, Pfkfb1, Pfkfb4,
Phc3, Phip, Phrf1, Piga, Pink1, Pkib, Pkp2, Pnck, Poldip3, Ppdpf, Ppil4, Ppp1r3g, Ppp1r42, Ppp2r2d, Pramel13, Prdm15, Prkcg, Psmd11, Psmd9, Psme2, Ptch1, Ptges2, Pyroxd1, Qtrt1, Rab38,
Rab39b, Rab4a, Rad54l2, Rap1gap2, Rapgef4, Rasgef1a, Rasgrf2, Raver2, Rbm41, Rbmx, Rdm1, Rev1, Rev3l, Rnf146, Ro60, Rp9, Rpia, Rpp25, Rprd2, Rrp9, Rundc3b, Sap30l, Saxo2, Scube2, Sephs2,
Septin9, SERHL2, Sertad1, Sf3b5, Shld2, Sirt7, Ska1, Slc12a9, Slc19a3, Slc25a14, Gda, Slc25a16, Slc43a3, Slc4a1ap, Slco5a1, Smyd5, Sntn, Sowahd, Spin4, Spire2, Sra1, Srl, Srsf7, Srsf9, Ssx2ip, Stac,
Stag3, Stk35, Stk38, Tacc3, Taf1c, Tas2r131, Tcp1, Thada, Thoc2, Thsd7a, Tmco6, Tmem102, Tmem71, Tmem86a, Tmem8b, Tnfaip8l2, Treh, Trim38, Trim45, Ttll8, Tut4, Twf1, Ube3d, Usp30, Usp44,
Usp47, Vegfc, Vgll3, Vmo1, Vwc2, Wdr35, Wtap, Wwc2, Zbtb33, Zbtb8a, Zfp319, Zfp335, Zfp507, Zfp512b, Zfp553, Zfp775, Zfp92, Zgpat, Zic3, Zmynd10, ZNF236, ZNF416, ZNF646, Sp2
